# 8-oxo-GDP phosphatase activity (GO:0044716)

Organism: Homo sapiens
Source: miEAA, GO Annotations indirect mature

microRNAs (14):
- hsa-miR-2682-3p
- hsa-miR-3152-5p
- hsa-miR-3194-5p
- hsa-miR-4257
- hsa-miR-4469
- hsa-miR-6778-3p
- hsa-miR-6781-3p
- hsa-miR-6791-3p
- hsa-miR-6819-3p
- hsa-miR-6829-3p
- hsa-miR-6836-3p
- hsa-miR-6847-5p
- hsa-miR-6849-3p
- hsa-miR-6877-3p
